# Spinocerebellar ataxia type 21

Organism: Homo sapiens
Source: Orphanet rare diseases and associated genes

Spinocerebellar ataxia type 21 (SCA21) is a very rare subtype of type I autosomal dominant cerebellar ataxia (ADCA type I). It is characterized by slowly progressive cerebellar ataxia, mild cognitive impairment, postural and/or resting tremor, bradykinesia, and rigidity.

Associated genes (1):
- TMEM240 (transmembrane protein 240): disease-causing germline mutation(s), PMID:25070513

Identifier: ORPHA:98773
Parent terms: is a Autosomal dominant cerebellar ataxia type I; is a Rare syndromic intellectual disability without multiple congenital anomalies/dysmorphic syndrome
